Transcription factor: ZNF205 (zinc finger protein 205)
Species: Homo sapiens
Database: ChEA3 tissue library, ovary
Content: genes co-expressed with the factor in samples of this tissue

Co-expressed genes (300):
TMEM121B, ZNF598, GS1-111G14.1, LRRC4B, GPR148, MLST8, CTB-14A14.1, RP11-343C2.9, PTRH1, ALX4, NELFB, ADRA1D, MXRA5Y, RP11-795J1.2, PCDHA1, NRXN2, NMRK2, MAFIP, RHBDL1, RP13-395E19.2, ARMC5, MAG, OR2W2P, CCDC78, FOXD4,
CMTM5, LRRC3C, PCDH8, SPATA25, TELO2, HNRNPA1P25, ARX, GPR45, NRGN, C1QL4, VASN, ZNF668, DDX54, INTS1, CHTF18, SEPHS1P4, TNRC18P2, RP11-291O7.1, FOXD4L1, NTSR1, OAF, FOXP4, KCNC1, ZNF786, PCDHA7,
CICP7, WDR6, VWFP1, TMEM132E, E4F1, AC012358.4, ZNF282, BRAT1, AC009517.2, RP11-460E7.8, RBMXL3, TRIL, GPSM1, RTN4R, PRL, VAX2, TEDC2, ROR2, MRPS21P7, RP4-612B18.3, CTD-2302A16.2, UBALD1, NAA60, CCDC34, KRABD3,
TCEA2, PDZD4, POU3F1, HOXD11, MPPE1P1, CCDC71, TSC2, VPS37D, ESPNL, BCAN, INPP5E, TBL3, SCARF2, LRRTM1, ONECUT2, LCN10, GPRC5B, RP11-697E2.12, RAB40C, ST8SIA2, FLRT1, SLIT1, DNAAF5, AL034550.1, POLD1,
ZBTB45P1, MATN4, DVL3, RNF26, HOXD13, USH1G, NOTCH3, PCDHA2, RP11-434D2.11, TTYH3, ZNF703, GPR20, NT5DC2, CLCN7, CRIPAK, KCP, MAPK8IP3, DNASE1L2, CYP26B1, FGFR1, PDK2, KEAP1, PTPN23, PRKAR1B, KATNB1,
SOX21, TPBGL, CAMK2N2, TCF3, GLI2, LRPAP1, DPYSL4, WDR18, U82695.9, SSPOP, MPP3, GFER, TNRC18, SLC18A3, LLGL1, AC009336.19, PCDHB18P, WDR24, CTNNA2, DTX1, CASKIN1, GARS1P1, TSSC4, SPSB3, TLE5,
RP11-736N17.11, PPY2P, TSR3, BCKDK, ARHGEF17, ZNF212, CHRNG, FAM171A2, TMEM108, PIGQ, SEMA3G, GRK1, SSNA1, BCRP3, LA16C-306E5.2, GRM4, GOLGA2P7, CACNG5, GLIS2, AC112497.1, FBXW5, MCCD1P2, ALK, FUS, SV2B,
OR2A1, KCNH2, ANTKMT, DOHH, FAAP100, GPR135, PKD1P1, DNPH1, PRSS38, FDXR, NTN3, STUB1, PEAR1, ADISSP, MCM2, MGRN1, TRMT61A, PRRT4, DUS3L, SF3A2, DDX12P, ACVR1B, RP11-335E8.1, GTF2F1, ZNF414,
METTL26, ABHD16B, TMEM132A, RP13-608F4.5, HCFC1, KCND3, DNLZ, PAX2, SNHG33, CCNF, DUSP9, ADAMTS10, CDIP1, ZNF648, CIZ1, LDB1, DUX4L32, SLC60A1, RP11-666O2.1, CD248, THAP4, RP11-496I2.7, TMEM259, KIAA2013, SLC35H1,
CCDC124, MCM5, MRPS2, RABL6, PKD1P6, FLYWCH1, RECQL4, RP11-85L21.5, SH3GL1, RP11-262H14.5, RPL5P7, RP11-293B7.1, CHMP1A, RNPS1, ZBTB12, CLIP3, EIF3IP1, SEPTIN5, NTHL1, PGP, SOST, ZNF358, UNKL, C1QTNF4, PPAN,
NOSIP, FZD2, KCTD5, PRPF19, SPINDOC, WDR25, C1orf159, CD276, HNRNPM, C10orf62, IRF2BP1, CHERP, P3H3, REPIN1, RP11-1212A22.1, GTPBP6, ARFGAP1, NR5A1, TMEM201, KCNF1, GDF5, SAC3D1, SPATC1L, KCNG3, MAMLD1,
AC009133.22, RASL10B, MED16, ADAM11, IFRD2, PYY, PKMYT1, B4GALNT4, UBTD1, GPR137, ARHGAP33, TMEM161A, RAB11B, MAP1S, ZNF408, NPHP4, TUBGCP2, SCN5A, PCGF2, PFN3, FSCN1, PHRF1, TBC1D24, MTA1, CSPG4P11
